Transcription factor: ZNF276 (zinc finger protein 276)
Species: Homo sapiens
Database: ChEA3, Enrichr query co-occurrence library
Content: the 300 genes that most often appear with the factor in gene lists submitted for enrichment analysis

Co-occurring genes (299):
FANCA, NCOA3, PXDN, LRIG1, HHAT, BHLHE40, HOOK2, VPS9D1, MAPK8IP3, MRTFA, PKN1, PIEZO1, FASN, DDIT4, EGR1, PDPK1, COLEC11, DDR2, AURKB, CELSR1, JUNB, NCOR2, LENG8, JUN, TRAF3,
ITM2C, CTDSP2, HIP1R, PLEC, MELTF, SRCAP, PRKCSH, POLR1G, SPATA2L, TSC22D3, VEGFA, CCNL2, AGRN, ANKRD11, DNPEP, CDKN1A, RALGDS, FBRSL1, NBEAL2, GSE1, IDUA, ZFP36, LDLR, MYO18A, KDM6B,
PGAP3, MRPS7, BRD2, PRNP, ZFP36L1, FAM193B, FLNB, HOOK1, DUSP12, ARRDC2, SGK1, INF2, ABCA2, TNRC18, TXNIP, NOTCH1, NAPSA, NLRC5, DPYSL2, SPOCK2, PLEKHG2, KMT2B, AHNAK, SLC43A2, NFKBIA,
DUSP6, DDOST, PRRC2A, KLF4, CIRBP, GADD45B, ITPKB, FOS, LGALS3, CTSB, TTYH3, NPPC, PTP4A3, MLF2, SMAD3, TNK2, KDM4B, MAP4K4, NEURL1, TINAGL1, ZNF692, SRRM2, TRIM8, MYO9B, DDIT3,
PIK3R1, PDLIM2, ZBTB7A, NFIC, DOT1L, LMO7, LTBP2, CDK10, POLR2A, ABCB1, SLC7A5, MIDN, GSN, CHD7, DMPK, SMIM29, KLF13, MLLT6, CEBPB, ID3, KLF6, BCL6, KLF2, MKNK2, ID2,
WDR90, PIGU, PIGQ, BCL9L, TNFAIP3, FADS1, FEM1C, NR4A1, EFNA2, LTBP4, RHOB, SPPL2B, BCL3, ID1, MCM2, DMTF1, ARHGEF1, JADE2, FKBP5, GNPDA1, PLEKHM1, EP300, CXCR4, PFKFB3, SIGIRR,
IER2, ARHGAP45, PLPPR3, CIC, ITGAL, SQSTM1, ARHGAP27, ADAM8, ZFP36L2, SBNO2, CHD6, CAMTA1, FOSL2, NDRG1, LAMA5, COL18A1, IRF1, MYH9, ZMYND8, HECA, CCND1, NKTR, KIF21B, MACF1, C1D,
CLCN7, RASGRP2, CORO1A, RBM5, PDLIM7, SMAD7, TAF1C, AGAP1, AHSA2P, SLC16A3, GDF15, ATG16L2, ARID1A, PTPRS, RARA, ITGA6, SH3BP2, IRS2, SREBF1, JUP, DGKZ, CKB, TCIRG1, ANK1, DLEC1,
TSEN54, HDAC7, LUC7L, EHD1, NLRP6, DGKQ, TOB2, PKD1, ZYX, PIM3, TMEM175, FOXP1, MCF2L, EEIG1, IQCE, GLUL, GIGYF1, ZMIZ1, EME2, BAZ2A, HYAL1, ANK3, MICAL1, ITPR3, BTG2,
CPNE1, TSC22D4, FSCN1, FBRS, BAG3, MBD6, ATXN1, TUBGCP6, TNS2, NFKBIZ, ZBTB7B, CFLAR, NAV2, ZFPM1, RUNX1, SNED1, SETD1A, ADGRG1, ATF4, PLXNB2, PASK, ADAM15, ACAP3, WNK1, DGKA,
AKAP8L, IER3, SPIRE2, NEAT1, CD44, SNRNP70, SORBS3, TRIOBP, LFNG, RNF166, MDM4, LMNA, MTHFR, KLF10, DOP1B, DOCK8, DNM2, SLC19A1, RNASE12, NISCH, DENND3, CD82, POLR1B, PNISR, ARAP1,
ZMIZ2, SUN2, JUND, HNRNPU, LRCH4, TPP1, ZBTB4, KIFC2, CSAD, SKIC2, CREM, PCNX3, SEMA4D, NIBAN1, ARHGEF2, DHRS3, YPEL2, ABCA3, RNF213, TGFB1, SGK3, TRIM28, LSR, PLXNB1
